# Slc10a1

Organism: Mus musculus
Source: miEAA, miRTarBase mature

microRNAs (5):
- mmu-miR-3064-5p
- mmu-miR-3085-3p
- mmu-miR-3087-3p
- mmu-miR-3470b
- mmu-miR-763
